# ascospore formation

Organism: Saccharomyces cerevisiae S288C
Source: Gene Ontology annotations
Aspect: biological process
Evidence codes: HMP high-throughput mutant phenotype; IDA direct assay; IEA electronic annotation; IEP expression pattern; IGI genetic interaction; IMP mutant phenotype

The process in which cells that are products of meiosis acquire the specialized features of ascospores. Ascospores are generally found in clusters of four or eight spores within a single mother cell, the ascus, and are characteristic of the ascomycete fungi (phylum Ascomycota).

Genes annotated directly (56):
- ADY4 (Ady4p): involved in, IMP PMID:11470404
- AMA1 (Ama1p): involved in, IMP PMID:11114178
- AQY1 (Aqy1p): involved in, IMP PMID:15583134
- ATG45 (Atg45p): involved in, IMP PMID:38832010
- BMH1 (14-3-3 family protein BMH1): involved in, IGI with BMH2 PMID:9215628; IEA
- BMH2 (14-3-3 family protein BMH2): involved in, IGI with BMH1 PMID:9215628; IEA
- BUD30 (Dubious open reading frame; unlikely to encode a functional protein, based on available experimental and comparative sequence data; not conserved in closely related Saccharomyces species; 96% of ORF overlaps the verified gene RPC53; diploid mutant displays a weak budding pattern phenotype in a systematic assay): involved in, HMP PMID:12586695
- EMI2 (putative glucokinase): involved in, HMP PMID:12586695
- ERV14 (cornichon family protein): involved in, IMP PMID:9732282
- FMP45 (Fmp45p): involved in, IMP PMID:11784867
- GLC7 (type 1 serine/threonine-protein phosphatase catalytic subunit GLC7): involved in, IMP PMID:9584086
- GPA2 (guanine nucleotide-binding protein subunit alpha): involved in, IMP PMID:10454558
- GPB2 (Gpb2p): involved in, HMP PMID:12586695
- IML3 (Iml3p): involved in, IMP PMID:15241623
- IRC14 (Dubious open reading frame; unlikely to encode a functional protein, based on available experimental and comparative sequence data; partially overlaps the verified gene YOR136W; null mutant displays increased levels of spontaneous Rad52 foci): involved in, HMP PMID:12586695
- IRC19 (Irc19p): involved in, IMP PMID:12432101; IEA
- ISC10 (Isc10p): involved in, IMP PMID:8455558
- MCK1 (serine/threonine/tyrosine protein kinase MCK1): involved in, IMP PMID:2010083
- MRE11 (MRX complex nuclease subunit): involved in, IMP PMID:17396017; IMP PMID:7625279
- OSW1 (Osw1p): involved in, IMP PMID:17110477
- PAU8 (seripauperin PAU8): involved in, HMP PMID:12586695
- PMD1 (Pmd1p): involved in, IGI with MDS3 PMID:9383076; IMP PMID:9383076
- RAS2 (Ras family GTPase RAS2): involved in, IMP PMID:2558958
- RIM101 (alkaline-responsive transcriptional regulator RIM101): involved in, IMP PMID:8417990
- RIM11 (serine/threonine protein kinase RIM11): involved in, IMP PMID:10679022
- RIM21 (Rim21p): involved in, IMP PMID:10821185
- RIM9 (Rim9p): involved in, IMP PMID:8417990
- SDH5 (succinate dehydrogenase assembly factor SDH5): involved in, HMP PMID:12586695
- SEC14 (phosphatidylinositol/phosphatidylcholine transfer protein SEC14): involved in, IMP PMID:14528019
- SET1 (histone methyltransferase SET1): involved in, IMP PMID:17150765
- SET2 (histone methyltransferase SET2): involved in, IMP PMID:17150765
- SHC1 (Shc1p): involved in, IDA PMID:11918806
- SHP1 (protein phosphatase regulator SHP1): involved in, IMP PMID:7891699
- SPO16 (Spo16p): involved in, IMP PMID:2188099
- SPO24 (Spo24p): involved in, IMP PMID:25127041
- SPO73 (Spo73p): involved in, IMP PMID:11470404
- SPO74 (Spo74p): involved in, IMP PMID:11470404
- SPO75 (Spo75p): involved in, IMP PMID:11470404
- SPO77 (Spo77p): involved in, IMP PMID:11470404
- SPR1 (glucan 1,3-beta-glucosidase): involved in, IMP PMID:8419289
- SPR28 (septin SPR28): involved in, IMP PMID:18826657
- SPR3 (septin SPR3): involved in, IMP PMID:8636217
- SPR6 (Spr6p): involved in, IEP PMID:2253272
- SPS1 (putative serine/threonine protein kinase SPS1): involved in, IMP PMID:3023934
- SPS18 (Sps18p): involved in, IMP PMID:7969036
- SPS19 (2,4-dienoyl-CoA reductase (NADPH)): involved in, IMP PMID:7969036
- SPS4 (Sps4p): involved in, IEP PMID:3540611
- SSO1 (syntaxin): involved in, IMP PMID:11839791
- SSP2 (Ssp2p): involved in, IMP PMID:17110477
- SUR7 (Sur7p): involved in, IMP PMID:11784867
- VID28 (glucose-induced degradation complex subunit VID28): involved in, HMP PMID:12586695
- YLR269C: involved in, HMP PMID:12586695
- YNL194C (uncharacterized protein): involved in, IMP PMID:11784867
- YNL296W: involved in, HMP PMID:12586695
- YOR338W (uncharacterized protein): involved in, HMP PMID:12586695
- YPL205C: involved in, HMP PMID:12586695

Further genes annotated to more specific terms (64):
ACT1, ADY3, ARP2, ATG26, CDA1, CDA2, CHS3, CHS5, CRR1, CWP1, DIT1, DIT2, DON1, DTR1, END3, FKS1, FKS3, GAS2, GAS4, GIP1, GSC2, IRC18, LDO16, LDS1, LDS2,
LOH1, MPC54, MSO1, MSS4, MUM3, OSW2, OSW7, PFS1, QDR1, QDR3, RHO1, RPS9A, RRT12, RRT8, SEC2, SEC4, SHE10, SMA1, SMA2, SMK1, SNC1, SNC2, SPO1, SPO14, SPO19,
SPO20, SPO21, SPO71, SPS100, SPS2, SPS22, SSO2, SSP1, SWM1, TEP1, VPS13, VPS54, YSW1, YVH1

Identifier: GO:0030437
Synonyms: ascospore biosynthesis
Parent terms: is a reproductive process in single-celled organism; is a sexual sporulation resulting in formation of a cellular spore; is a cell development; is a meiotic cell cycle process
Child terms with annotated genes: ascospore-type prospore assembly (25); ascospore wall biogenesis (51)
